GO term: positive regulation of protein catabolic process in the vacuole
Species: Gallus gallus
Database: Gene Ontology annotations
Description: Any process that activates or increases the frequency, rate or extent of protein catabolic process in the vacuole.
Identifier: GO:1904352
Synonyms: up regulation of protein catabolic process in the vacuole; up-regulation of protein catabolic process in the vacuole; upregulation of protein catabolic process in the vacuole
Parent terms: is a positive regulation of protein catabolic process; is a regulation of protein catabolic process in the vacuole
Regulates: positively regulates protein catabolic process in the vacuole
Child terms with annotated genes: positive regulation of lysosomal protein catabolic process (3)
Aspect: biological process
Evidence codes: IEA electronic annotation

Genes annotated directly (1):
- CD81 (CD81 molecule): involved in, IEA

Further genes annotated to more specific terms (3):
- LAPTM5 (lysosomal protein transmembrane 5)
- LRP1 (LDL receptor related protein 1)
- MARCHF2 (membrane associated ring-CH-type finger 2)
